Organism: Homo sapiens
Source: miEAA, GO Annotations indirect mature

microRNAs (694):
hsa-miR-324-5p, hsa-miR-548ae-3p, hsa-miR-8065, hsa-miR-4697-5p, hsa-miR-4291, hsa-miR-548ad-5p, hsa-miR-6505-5p, hsa-miR-3619-5p, hsa-miR-513a-3p, hsa-miR-3680-3p, hsa-miR-203a-5p, hsa-miR-7154-3p, hsa-miR-4251, hsa-miR-301a-3p, hsa-miR-5698, hsa-miR-644a, hsa-miR-6833-5p, hsa-miR-6760-3p, hsa-miR-4524a-5p, hsa-miR-4680-3p, hsa-miR-590-3p, hsa-miR-3973, hsa-miR-373-5p, hsa-miR-4435, hsa-miR-378f,
hsa-miR-603, hsa-miR-6508-3p, hsa-miR-671-5p, hsa-miR-4271, hsa-miR-3911, hsa-miR-4756-5p, hsa-miR-92a-1-5p, hsa-miR-186-5p, hsa-miR-4500, hsa-miR-203b-3p, hsa-miR-378d, hsa-miR-153-5p, hsa-miR-651-5p, hsa-miR-6081, hsa-miR-4738-3p, hsa-miR-215-5p, hsa-miR-4492, hsa-miR-1271-3p, hsa-miR-4455, hsa-miR-4447, hsa-miR-3690, hsa-miR-623, hsa-miR-423-5p, hsa-miR-1281, hsa-miR-5186,
hsa-miR-3136-5p, hsa-miR-642a-5p, hsa-miR-616-3p, hsa-miR-5010-5p, hsa-miR-3713, hsa-miR-548f-5p, hsa-miR-450b-5p, hsa-miR-378i, hsa-miR-625-5p, hsa-miR-574-3p, hsa-let-7a-2-3p, hsa-miR-6867-5p, hsa-miR-3119, hsa-let-7g-5p, hsa-miR-5001-5p, hsa-miR-1910-3p, hsa-miR-548ag, hsa-miR-5002-5p, hsa-miR-6779-5p, hsa-miR-4420, hsa-miR-548i, hsa-miR-6826-3p, hsa-miR-4524b-5p, hsa-miR-6814-5p, hsa-miR-507,
hsa-miR-301b-3p, hsa-miR-6086, hsa-miR-3190-3p, hsa-miR-4700-5p, hsa-miR-454-5p, hsa-miR-378a-5p, hsa-miR-548ao-3p, hsa-miR-6818-5p, hsa-miR-663a, hsa-miR-609, hsa-miR-6832-3p, hsa-miR-4494, hsa-miR-99a-5p, hsa-miR-520h, hsa-miR-3147, hsa-miR-3173-5p, hsa-miR-548az-5p, hsa-miR-3929, hsa-miR-125b-5p, hsa-miR-484, hsa-miR-939-3p, hsa-miR-548t-5p, hsa-miR-185-3p, hsa-miR-432-5p, hsa-miR-495-5p,
hsa-miR-550a-3-5p, hsa-miR-653-3p, hsa-miR-6875-3p, hsa-miR-4487, hsa-miR-34a-3p, hsa-miR-6801-3p, hsa-miR-4295, hsa-miR-3617-3p, hsa-miR-548aj-5p, hsa-miR-526a-5p, hsa-miR-4537, hsa-miR-1294, hsa-miR-874-5p, hsa-miR-1972, hsa-miR-4441, hsa-miR-210-3p, hsa-miR-4733-5p, hsa-miR-6511a-5p, hsa-miR-1207-5p, hsa-miR-765, hsa-miR-4266, hsa-miR-1297, hsa-miR-4671-5p, hsa-miR-4633-3p, hsa-miR-4654,
hsa-miR-518f-5p, hsa-miR-362-3p, hsa-miR-1306-5p, hsa-miR-548z, hsa-miR-610, hsa-miR-106b-5p, hsa-miR-6870-5p, hsa-miR-3156-5p, hsa-miR-211-5p, hsa-miR-6894-5p, hsa-miR-6132, hsa-let-7a-5p, hsa-miR-1226-3p, hsa-miR-6884-5p, hsa-miR-4270, hsa-miR-6883-5p, hsa-miR-548ak, hsa-miR-144-3p, hsa-miR-548aw, hsa-miR-372-5p, hsa-miR-548aj-3p, hsa-miR-665, hsa-miR-4722-5p, hsa-miR-5008-5p, hsa-miR-196a-5p,
hsa-miR-6851-5p, hsa-miR-5087, hsa-miR-221-3p, hsa-miR-7854-3p, hsa-miR-4726-5p, hsa-miR-4752, hsa-miR-548n, hsa-miR-4458, hsa-miR-6729-5p, hsa-miR-374b-3p, hsa-miR-1200, hsa-miR-612, hsa-miR-887-3p, hsa-miR-4664-5p, hsa-miR-548ay-5p, hsa-miR-4710, hsa-miR-6514-3p, hsa-miR-374c-5p, hsa-miR-4452, hsa-miR-378e, hsa-miR-4467, hsa-miR-6079, hsa-miR-497-5p, hsa-miR-550a-5p, hsa-miR-378h,
hsa-miR-4675, hsa-miR-548au-5p, hsa-miR-6810-3p, hsa-miR-361-3p, hsa-miR-433-5p, hsa-miR-548am-5p, hsa-miR-103a-3p, hsa-miR-552-3p, hsa-miR-4439, hsa-miR-3178, hsa-miR-943, hsa-miR-6799-3p, hsa-miR-544b, hsa-miR-627-3p, hsa-miR-6500-5p, hsa-miR-24-3p, hsa-miR-1301-5p, hsa-miR-4779, hsa-miR-488-5p, hsa-miR-6775-5p, hsa-miR-1827, hsa-miR-548o-5p, hsa-miR-25-3p, hsa-miR-4255, hsa-miR-486-3p,
hsa-miR-141-3p, hsa-let-7e-5p, hsa-miR-525-3p, hsa-miR-23b-5p, hsa-miR-3145-5p, hsa-miR-548j-5p, hsa-miR-22-3p, hsa-miR-518d-5p, hsa-miR-7151-3p, hsa-miR-6516-5p, hsa-miR-454-3p, hsa-miR-6780a-5p, hsa-miR-378g, hsa-miR-3138, hsa-miR-6788-5p, hsa-miR-548d-5p, hsa-miR-4760-3p, hsa-let-7c-5p, hsa-miR-1227-5p, hsa-miR-4708-3p, hsa-miR-7111-5p, hsa-miR-34a-5p, hsa-miR-19a-3p, hsa-miR-877-3p, hsa-miR-455-3p,
hsa-miR-147a, hsa-miR-6853-5p, hsa-miR-181a-2-3p, hsa-miR-769-5p, hsa-miR-511-3p, hsa-let-7d-5p, hsa-miR-548j-3p, hsa-miR-7111-3p, hsa-miR-6722-3p, hsa-miR-4688, hsa-miR-3940-5p, hsa-miR-548l, hsa-miR-345-3p, hsa-miR-548y, hsa-miR-744-3p, hsa-miR-510-3p, hsa-miR-17-5p, hsa-miR-3689a-3p, hsa-miR-548ab, hsa-miR-29b-2-5p, hsa-miR-3187-3p, hsa-miR-6512-3p, hsa-miR-4425, hsa-miR-5090, hsa-let-7g-3p,
hsa-miR-377-5p, hsa-miR-186-3p, hsa-miR-4282, hsa-miR-139-3p, hsa-miR-6778-5p, hsa-miR-340-5p, hsa-miR-616-5p, hsa-miR-4319, hsa-miR-125a-5p, hsa-miR-28-5p, hsa-miR-9500, hsa-miR-4446-5p, hsa-miR-548w, hsa-miR-548x-3p, hsa-miR-93-3p, hsa-miR-4284, hsa-miR-4260, hsa-miR-371a-5p, hsa-miR-7152-5p, hsa-miR-125a-3p, hsa-miR-651-3p, hsa-miR-449a, hsa-miR-1-3p, hsa-miR-6780b-3p, hsa-miR-4778-3p,
hsa-miR-4732-3p, hsa-miR-3615, hsa-miR-3942-3p, hsa-miR-7114-5p, hsa-miR-4302, hsa-miR-382-5p, hsa-miR-30c-5p, hsa-miR-378c, hsa-miR-4769-5p, hsa-miR-1205, hsa-miR-548ae-5p, hsa-miR-6770-5p, hsa-miR-759, hsa-miR-506-5p, hsa-miR-4671-3p, hsa-miR-197-3p, hsa-let-7b-5p, hsa-miR-519b-5p, hsa-miR-548at-3p, hsa-miR-20a-5p, hsa-miR-1276, hsa-miR-6721-5p, hsa-miR-19b-3p, hsa-miR-1237-5p, hsa-miR-3670,
hsa-miR-4693-3p, hsa-miR-378b, hsa-miR-7162-3p, hsa-miR-3160-3p, hsa-miR-548am-3p, hsa-miR-5688, hsa-miR-708-5p, hsa-miR-374a-5p, hsa-miR-6780b-5p, hsa-miR-3065-3p, hsa-miR-1909-3p, hsa-miR-324-3p, hsa-miR-6759-5p, hsa-miR-200c-3p, hsa-miR-377-3p, hsa-miR-6872-5p, hsa-miR-6507-3p, hsa-miR-558, hsa-miR-335-5p, hsa-miR-5680, hsa-miR-1291, hsa-miR-197-5p, hsa-miR-30c-2-3p, hsa-miR-761, hsa-miR-423-3p,
hsa-miR-329-3p, hsa-miR-181b-3p, hsa-miR-192-5p, hsa-miR-4999-3p, hsa-miR-5695, hsa-miR-7515, hsa-miR-30c-1-3p, hsa-miR-5100, hsa-miR-3941, hsa-miR-193b-3p, hsa-miR-548c-5p, hsa-miR-675-5p, hsa-miR-557, hsa-miR-133a-5p, hsa-miR-6820-5p, hsa-miR-330-5p, hsa-miR-371b-5p, hsa-miR-6831-3p, hsa-miR-584-3p, hsa-miR-4728-5p, hsa-miR-4476, hsa-miR-222-3p, hsa-miR-4725-3p, hsa-miR-576-3p, hsa-miR-424-5p,
hsa-miR-6134, hsa-miR-523-5p, hsa-miR-6754-3p, hsa-miR-4777-5p, hsa-miR-548bb-5p, hsa-miR-4296, hsa-miR-8485, hsa-miR-4468, hsa-miR-3934-5p, hsa-miR-936, hsa-miR-3614-5p, hsa-miR-4463, hsa-miR-3151-5p, hsa-miR-5009-5p, hsa-miR-520g-3p, hsa-miR-6839-3p, hsa-miR-200b-3p, hsa-miR-422a, hsa-miR-8089, hsa-miR-483-3p, hsa-miR-1292-3p, hsa-miR-655-3p, hsa-miR-3666, hsa-miR-1914-5p, hsa-miR-646,
hsa-miR-4498, hsa-miR-3617-5p, hsa-miR-3148, hsa-miR-2277-5p, hsa-miR-4656, hsa-miR-127-5p, hsa-miR-374b-5p, hsa-miR-590-5p, hsa-miR-6131, hsa-miR-5002-3p, hsa-miR-5196-5p, hsa-miR-1247-3p, hsa-miR-412-3p, hsa-miR-4668-3p, hsa-miR-564, hsa-miR-2278, hsa-miR-3163, hsa-let-7f-5p, hsa-miR-4717-5p, hsa-miR-6500-3p, hsa-miR-6502-5p, hsa-miR-6861-5p, hsa-miR-578, hsa-miR-6888-5p, hsa-miR-548ah-3p,
hsa-miR-3689d, hsa-miR-4325, hsa-miR-4786-5p, hsa-miR-4676-5p, hsa-miR-503-5p, hsa-miR-3689b-3p, hsa-miR-485-5p, hsa-miR-633, hsa-miR-5701, hsa-miR-4733-3p, hsa-miR-519a-5p, hsa-miR-548b-5p, hsa-miR-193a-3p, hsa-miR-124-3p, hsa-miR-588, hsa-miR-4747-5p, hsa-miR-92b-3p, hsa-miR-199b-5p, hsa-miR-6748-5p, hsa-miR-33a-5p, hsa-miR-3141, hsa-miR-6834-3p, hsa-miR-7703, hsa-miR-6499-3p, hsa-miR-4489,
hsa-miR-641, hsa-miR-3678-3p, hsa-miR-501-5p, hsa-miR-548ac, hsa-miR-6754-5p, hsa-miR-140-3p, hsa-miR-6747-3p, hsa-miR-3180, hsa-miR-4714-3p, hsa-miR-3140-5p, hsa-miR-6892-3p, hsa-miR-92a-2-5p, hsa-miR-4701-5p, hsa-miR-500a-5p, hsa-miR-4472, hsa-miR-6847-5p, hsa-miR-6769b-3p, hsa-miR-6823-5p, hsa-miR-452-5p, hsa-miR-3186-3p, hsa-miR-7106-5p, hsa-miR-661, hsa-let-7i-5p, hsa-miR-522-5p, hsa-miR-548d-3p,
hsa-miR-3180-3p, hsa-miR-3978, hsa-miR-4743-5p, hsa-miR-34c-5p, hsa-miR-5590-3p, hsa-miR-1233-5p, hsa-miR-548aq-3p, hsa-miR-429, hsa-miR-204-5p, hsa-miR-548s, hsa-miR-711, hsa-miR-7847-3p, hsa-miR-518e-5p, hsa-miR-3184-5p, hsa-miR-4659b-3p, hsa-miR-93-5p, hsa-miR-766-3p, hsa-miR-519c-5p, hsa-miR-4676-3p, hsa-miR-4723-5p, hsa-miR-3132, hsa-miR-6752-3p, hsa-miR-4462, hsa-miR-4450, hsa-miR-451b,
hsa-miR-4265, hsa-miR-149-3p, hsa-miR-4767, hsa-miR-548aq-5p, hsa-miR-3074-5p, hsa-miR-4723-3p, hsa-miR-4768-3p, hsa-miR-1273h-5p, hsa-miR-548q, hsa-miR-214-5p, hsa-miR-519e-5p, hsa-miR-548ap-5p, hsa-miR-16-5p, hsa-miR-100-5p, hsa-miR-5693, hsa-miR-6785-5p, hsa-miR-548as-5p, hsa-miR-149-5p, hsa-miR-215-3p, hsa-miR-4252, hsa-miR-383-3p, hsa-miR-4799-5p, hsa-miR-92a-3p, hsa-miR-181b-2-3p, hsa-miR-298,
hsa-miR-3187-5p, hsa-miR-548a-5p, hsa-miR-130b-3p, hsa-miR-3606-3p, hsa-miR-181a-5p, hsa-miR-378a-3p, hsa-miR-6756-3p, hsa-miR-6811-3p, hsa-miR-6787-5p, hsa-miR-6720-5p, hsa-miR-148a-3p, hsa-miR-98-5p, hsa-miR-575, hsa-miR-581, hsa-miR-1468-3p, hsa-miR-4496, hsa-miR-29b-3p, hsa-miR-342-5p, hsa-miR-3612, hsa-miR-1245b-3p, hsa-miR-4793-3p, hsa-miR-548ar-5p, hsa-miR-574-5p, hsa-miR-7977, hsa-miR-4640-5p,
hsa-miR-6836-5p, hsa-miR-7158-3p, hsa-miR-5697, hsa-miR-6816-5p, hsa-miR-892c-3p, hsa-miR-214-3p, hsa-miR-146a-5p, hsa-miR-1266-3p, hsa-miR-375-3p, hsa-miR-649, hsa-miR-548bb-3p, hsa-miR-670-5p, hsa-miR-615-3p, hsa-miR-3689c, hsa-miR-3913-5p, hsa-miR-23a-5p, hsa-miR-4704-3p, hsa-miR-15b-5p, hsa-miR-128-1-5p, hsa-miR-29b-1-5p, hsa-miR-145-5p, hsa-miR-3154, hsa-miR-2276-5p, hsa-miR-520c-5p, hsa-miR-1587,
hsa-miR-559, hsa-miR-106a-5p, hsa-miR-4488, hsa-miR-5189-5p, hsa-miR-5683, hsa-miR-4659a-3p, hsa-miR-8058, hsa-miR-155-5p, hsa-miR-30b-3p, hsa-miR-2110, hsa-miR-200a-3p, hsa-miR-17-3p, hsa-miR-6871-5p, hsa-miR-4699-3p, hsa-miR-6753-5p, hsa-miR-203a-3p, hsa-miR-548h-3p, hsa-miR-548c-3p, hsa-miR-137-3p, hsa-miR-6771-3p, hsa-miR-4318, hsa-miR-6799-5p, hsa-miR-4486, hsa-miR-9-5p, hsa-miR-4465,
hsa-miR-34b-3p, hsa-miR-3196, hsa-miR-762, hsa-miR-4507, hsa-miR-369-3p, hsa-miR-202-3p, hsa-miR-515-5p, hsa-miR-650, hsa-miR-7112-5p, hsa-miR-6732-3p, hsa-miR-495-3p, hsa-miR-4313, hsa-miR-766-5p, hsa-miR-4478, hsa-miR-548ay-3p, hsa-miR-6778-3p, hsa-miR-92b-5p, hsa-miR-1908-5p, hsa-miR-922, hsa-miR-6513-5p, hsa-miR-4525, hsa-miR-218-5p, hsa-miR-6793-5p, hsa-miR-199a-5p, hsa-miR-8064,
hsa-miR-548x-5p, hsa-miR-6829-5p, hsa-miR-6828-5p, hsa-miR-6775-3p, hsa-miR-4283, hsa-miR-3122, hsa-miR-4322, hsa-miR-3622a-5p, hsa-miR-3661, hsa-miR-2681-5p, hsa-miR-764, hsa-miR-524-3p, hsa-miR-130a-3p, hsa-miR-4755-5p, hsa-miR-185-5p, hsa-miR-4643, hsa-miR-551b-5p, hsa-miR-6509-3p, hsa-miR-2114-3p, hsa-miR-4741, hsa-miR-296-3p, hsa-miR-6876-5p, hsa-miR-493-3p, hsa-miR-4667-5p, hsa-miR-4311,
hsa-miR-4739, hsa-miR-887-5p, hsa-miR-4665-5p, hsa-miR-3686, hsa-miR-1321, hsa-miR-6743-5p, hsa-miR-26a-5p, hsa-miR-4277, hsa-miR-7160-5p, hsa-miR-631, hsa-miR-4257, hsa-miR-4789-3p, hsa-miR-4763-3p, hsa-miR-6165, hsa-miR-376c-3p, hsa-miR-6814-3p, hsa-miR-127-3p, hsa-miR-3139, hsa-miR-4668-5p, hsa-miR-15a-5p, hsa-miR-449b-5p, hsa-miR-513c-3p, hsa-miR-3679-3p, hsa-miR-744-5p, hsa-miR-6740-5p,
hsa-miR-6860, hsa-miR-619-3p, hsa-miR-3127-3p, hsa-miR-6838-5p, hsa-miR-2355-5p, hsa-miR-6847-3p, hsa-miR-877-5p, hsa-miR-142-5p, hsa-miR-6805-5p, hsa-miR-6772-5p, hsa-miR-128-2-5p, hsa-miR-20b-5p, hsa-miR-4649-5p, hsa-miR-1285-3p, hsa-miR-195-5p, hsa-miR-296-5p, hsa-miR-6781-5p, hsa-miR-26b-5p, hsa-miR-3183, hsa-miR-331-3p, hsa-miR-4695-5p, hsa-miR-4480, hsa-miR-21-5p, hsa-miR-6840-3p, hsa-miR-2467-3p,
hsa-miR-570-3p, hsa-miR-519d-3p, hsa-miR-3620-5p, hsa-miR-548g-5p, hsa-miR-5006-3p, hsa-miR-6823-3p, hsa-miR-361-5p, hsa-miR-508-5p, hsa-miR-122-5p, hsa-miR-194-3p, hsa-miR-1229-5p, hsa-miR-4648, hsa-miR-25-5p, hsa-miR-3976, hsa-miR-4800-5p, hsa-miR-6796-3p, hsa-miR-450a-1-3p, hsa-miR-548h-5p, hsa-miR-138-5p

microRNA set: neural tube closure (GO:0001843)
